negative regulation of protein localization to nucleus (GO:1900181)
Caenorhabditis elegans, WormEnrichr library GO Biological Process GeneRIF Predicted zscore

Set type: genes predicted for the term from their co-expression with genes already linked to it

Genes (200):
aakg-1, ace-2, acy-3, afd-1, alg-1, alh-7, apa-2, arrd-28, atgp-1, B0353.1, bam-2, blmp-1, C05A9.2, C06B8.7, C08G9.2, C17H12.7, C33E10.4, C36E8.4, cbp-1, cdh-1, ced-1, chd-7, clc-8, cnt-2, col-99,
crh-1, daf-2, daf-4, daf-8, ddr-2, dep-1, dgn-1, din-1, dip-2, dnbp-1, dpy-21, dpy-27, dre-1, dys-1, ebax-1, egl-10, egl-19, elc-1, epg-5, etr-1, F09E5.12, F10G8.8, F25B4.3, F26F12.3, F32B5.7,
F33G12.6, F39C12.1, F46H5.4, fbn-1, fdgt-1, fln-2, frl-1, frm-5.1, gbf-1, gck-4, gei-1, gei-8, gfrl-1, gid-7, gon-1, gon-2, grdn-1, grh-1, grsp-1, hif-1, hlb-1, hmr-1, hpo-39, hst-3.2, jac-1,
jph-1, klc-2, kpc-1, ldb-1, let-19, let-526, let-805, lin-17, lin-59, lin-7, lit-1, lrk-1, lron-11, lrp-2, madd-2, magi-1, mef-2, mig-10, mig-15, mig-38, mml-1, mnk-1, mpz-1, myrf-2, ncl-1,
nhr-119, nhr-25, nhr-41, nhr-88, npr-14, nsy-1, nurf-1, pan-1, par-1, pde-6, pgap-3, phkb-1, plx-1, plx-2, pqn-41, pqn-80, pry-1, ptp-1, ptp-3, ptrn-1, R03H10.2, rbc-1, rbc-2, rga-9, rgs-4,
rhgf-3, rho-1, rpi-2, rpm-1, rpms-1, rpoa-1, sax-3, sbsp-1, sea-2, set-16, set-19, sfa-1, shn-1, slo-1, sma-9, spc-1, srt-54, ssl-1, sup-37, syd-2, syg-1, T04B8.5, T05B11.7, T05C3.2, T19A5.3,
T28D6.4, tbc-13, tbc-17, ten-1, tftc-1, tln-1, toca-1, toe-4, tol-1, trm-2A, ttc-7, tub-2, unc-26, unc-33, unc-44, unc-53, unc-68, unc-70, unc-73, unc-83, uso-1, vab-10, vab-19, vps-50, W06H8.6,
wdfy-3, wdr-62, xrn-1, Y105C5A.2, Y111B2A.12, Y20F4.4, Y39G10AR.11, Y41D4A.7, Y43F8B.3, Y49F6C.6, Y56A3A.2, Y57E12AL.3, Y60A3A.11, Y64G10A.7, Y71G12B.13, Y71H2B.8, Y73F8A.33, Y75B8A.19, Y75B8A.6, Y92H12A.5, ZC190.4, zfh-2, zfp-1, zoo-1, ztf-22
